# ZNF781 (zinc finger protein 781 (pseudogene))

Organism: Homo sapiens
Source: ChEA3 tissue library, ovary
Content: genes co-expressed with the factor in samples of this tissue

Co-expressed genes (300):
RP11-478C6.1, CTD-2501B8.5, RPL7P25, MTND1P3, OSBPL9P4, MTCYBP24, RPL34P27, RPL19P1, PLA2G12AP2, RBM22P7, RP11-266I3.8, ELOCP3, OR2S2, RP11-97F8.1, RP1-315G1.1, RP11-747H12.3, MTATP6P17, RP11-521C20.1, AC024082.3, ATP5MGP2, SRSF10P1, RP11-1100L3.4, GHC-1077H7.2, OR2AG2, SLC2A7,
RBM22P6, RP11-443I9.1, IGHVII-53-1, DRAXINP1, RP11-22C8.1, GAD1, RPL7L1P12, CRYBA4, OR52A1, UBE2F-SCLY, RPS3AP14, RP11-379B18.1, LLPAC-136A2.1, IL27, CTD-2290C23.1, UBE2V1P9, RP11-115P21.1, CCT7P1, AC007279.2, PSG10P, AC006987.6, RP11-14I17.1, ADH7, SLN, TBC1D28,
OR8B9P, USP12PY, RPL7L1P11, MYF5, SMARCE1P3, RP11-768G7.1, MTND4P21, MKRN9P, RP11-388G3.1, FAM181B, RP11-472B18.1, CTC-458A3.1, RP11-159H20.3, SULT1C5P, RP11-819M15.1, MTND2P5, C20orf173, RBMS2P1, RP11-164H5.1, RP11-701P16.3, AC003045.1, RPSAP33, DPY19L2P4, NT5DC4, CIR1P1,
PJVK, RPS7P11, CTC-559E9.12, DMRTC1, KRT18P27, CDH10, NF1P4, AICDA, MYL7, MTND5P1, RP11-1021N1.1, LHX3, RBBP8P1, TYR, FUT1, RP11-182N22.7, OSTCP2, RPL21P135, SERPINA2, PSMD10P2, OLA1P2, AGGF1P8, SPACA7, SLC7A15P, IP6K2,
INSL6, CTD-2554C21.2, RP11-632K21.3, OR1J2, SIRAL2, SULT1E1, DDX6P2, PLK4, CCR6, ATCAY, RP1-131F15.2, RP1-309K20.6, HSD3BP4, TEKT3, SIX2, GUSBP8, ZNF404, CTC-559E9.6, CCNB3, PNLIP, FTHL17, CTD-3092A11.3, FKBP4P6, SMAD1, CAMKV,
CHST8, OR2B6, SLC32A1, ENPP7P2, LSG1, NLRP2B, CTB-23I7.3, PQBP1, CADM1, CCDC102B, KHDC1L, OLFM5P, TRPV6, CDK5R2, RBMX2P5, VDAC1P8, RP11-362F19.2, SPEF1, DMRTC1B, HMGA1P2, RPL7AP60, NPHS1, RP11-471G13.5, RP1-40G4P.1, RADIL,
EFTUD2, C12orf42, TUBB8P9, CLEC1A, MKRN4P, AURKC, RP11-561N12.5, ZNF536, RPL34P1, MAGEB18, DMP1, OR2G3, KLF14, AC063976.7, AC006026.1, UNC119B, RP11-403D15.1, RP11-551L14.8, FOXP2, SEPTIN10P1, SRSF12, RP11-449L13.2, STK31, RP4-801G22.3, VDAC2P4,
C1GALT1P2, ZCWPW2, AC002310.17, CCNHP1, RP11-128A6.3, AF186192.5, GNRHR, SLC7A10, SPMIP5, STOML1, GML, LINC02898, SYCE2, RP11-424C20.2, GPR4, BTN2A3P, RP11-694I15.7, ENKUR, PRAMEF34P, OPALIN, PRSS42P, RXRG, PES1P2, HMGB1P8, RP13-88F20.1,
MSC, TRIM73, DIRAS2, MEIOC, KRT8P39, PRAMEF14, SMC1B, GXYLT1P4, WDR87, U51561.1, TMEM163, GXYLT1P3, S100PBP, CSH2, HNRNPA1P6, MYO3B, DNAJC16, RP11-111H13.1, ZNF233, INTS13, ZNF20, DRC11L, CEP126, ZC3H12B, RP11-820K3.3,
HSP90AB2P, GOLGA7B, RALYL, DBF4B, C1orf226, DYDC1, CTD-2311M21.2, CYP4F8, IDNK, RBMX2, NARS1, PHLPP2, EFCAB8, RP11-575G13.2, RP11-690C23.5, AC008132.13, KDM5D, ABCC13, AC068135.1, TMC2, ARIH2P1, TUBB8P2, MYO5BP2, GCNT4, RP11-453N18.1,
FAM133DP, MBTPS2, OR51V1, RP11-87C12.2, CORO2B, TRBV29-1, AC064850.4, PLCXD3, ANKRD13C-DT, LRRIQ4, HOXA6, ARSF, CDH20, EFCAB12, AC009120.8, PRDM8, HVCN1, RPS3AP12, ARRDC5, KCNK12, SERBP1P5, SLC25A6P3, LENG9, YME1L1, AC073310.4,
MPHOSPH9, RP11-371E8.4, USP26, NAP1L6P, PSMD8P1, RP11-147B8.4, RASGRP3, MTF1, FGF1, RSPH10B2, MYO5BP1, MYADML, AC110299.5, ELFN2, RPLP0P6, VANGL1, OR51R1P, KCNA4, RP11-136I13.1, ZNF416, ABHD18, RPL12P15, LGSN, MAP1LC3B2, AP000705.6
